leukocyte tethering or rolling
Mus musculus, Gene Ontology annotations

Transient adhesive interactions between leukocytes and endothelial cells lining blood vessels. Carbohydrates on circulating leukocytes bind selectins on the vessel wall causing the leukocytes to slow down and roll along the inner surface of the vessel wall. During this rolling motion, transitory bonds are formed and broken between selectins and their ligands. Typically the first step in cellular extravasation (the movement of leukocytes out of the circulatory system, towards the site of tissue damage or infection).

Identifier: GO:0050901
Parent terms: is a leukocyte adhesion to vascular endothelial cell; part of cellular extravasation
Aspect: biological process
Evidence codes: IBA biological aspect of ancestor; IDA direct assay; IEA electronic annotation; IGI genetic interaction; IMP mutant phenotype; ISO sequence orthology; ISS sequence or structural similarity

Genes annotated directly (16):
- Chst4 (carbohydrate sulfotransferase 4): acts upstream of or within, IMP (occurs in lymphocyte; occurs in venule) PMID:14597732
- Cx3cr1 (C-X3-C motif chemokine receptor 1): involved in, IGI with UniProtKB:O00585, UniProtKB:P19320 PMID:10187784
- Ext1 (exostosin glycosyltransferase 1): acts upstream of or within, IMP PMID:21093315
- Gcnt1 (glucosaminyl (N-acetyl) transferase 1, core 2): involved in, ISS; IEA; ISO
- Golph3 (golgi phosphoprotein 3): involved in, ISS; IEA; ISO
- Itga4 (integrin alpha 4): involved in, ISO
- Jam2 (junction adhesion molecule 2): involved in, IDA PMID:19740376; IEA; ISO
- Lep (leptin): involved in, ISO; IEA
- Madcam1 (mucosal vascular addressin cell adhesion molecule 1): involved in, IBA; ISO
- Podxl2 (podocalyxin-like 2): involved in, ISS; IBA; ISO
- Sele (selectin, endothelial cell): involved in, IBA; IEA; ISO
- Sell (selectin, lymphocyte): involved in, ISS; IBA; IEA; ISO
- Selp (selectin, platelet): acts upstream of or within, IMP (occurs in branched duct epithelial cell; occurs in mesenteric vein) PMID:15956287 | involved in, ISS; IBA; IEA; ISO
- Selplg (selectin, platelet (p-selectin) ligand): acts upstream of or within, IMP (occurs in branched duct epithelial cell; occurs in mesenteric vein) PMID:15956287 | involved in, IBA; ISO
- Spn (sialophorin): involved in, IMP PMID:26700769
- Vcam1 (vascular cell adhesion molecule 1): involved in, ISO

Genes annotated directly: involved in, IEA; ISO (5):
- Add2 (adducin 2)
- Itgb1 (integrin beta 1 (fibronectin receptor beta))
- Itgb7 (integrin beta 7)
- Rock1 (Rho-associated coiled-coil containing protein kinase 1)
- Tnf (tumor necrosis factor)
